# TP63 (tumor protein p63)

Organism: Homo sapiens
Source: ChEA3 tissue library, endocrine glands
Content: genes co-expressed with the factor in samples of this tissue

Co-expressed genes (300):
RP11-266L9.1, ANP32BP3, TEN1, MGAT4EP, DCAF4L2, DNAJC5G, RBM8B, RP1-89D4.1, RPSAP74, IL10, RP11-6B6.3, RP11-1113L8.6, SLC8A3, RP11-592N21.1, NPM1P35, RP11-177B4.1, LINC03042, TPI1P1, TERB1, CXorf58, DRC7, GABRP, FHP1, CABP4, ACTG1P19,
LEP, CACNG2, AC008686.1, HORMAD2, HSPD1P11, PAX3, DNMT3L, SHC1P2, RPL23AP62, AC108039.1, GABARAPL3, ENSAP1, HERC2P7, OR8B6P, OR13C3, RPS3AP1, RP11-123M21.2, GARIN1B, RP11-560B16.5, RP11-366M4.17, PCDHB17P, SPO11, OR3A1, DDX50P2, RP11-138H8.4,
HTATSF1P1, RP13-580B18.2, RP11-1072N2.2, FAUP2, RPS24P17, RPL12P34, GNMT, TEN1-CDK3, OR8B7P, HMGA1P3, AC098831.4, RP5-1107A17.2, RPS15AP12, DRGX, AL360294.1, RP11-307L3.2, SMC1B, RP3-514P16.1, TBX6, RP11-467L19.8, RP11-603B24.1, PRG4, MTMR8, NANOGP1, RP11-129B9.1,
HNRNPA3P12, UBTFL9, TCP11, RP11-295H24.3, PAGE2B, RPL23AP28, SYNGR4, FLG2, LAMB4, BACH2, RPS4XP9, RP11-65N13.6, HOXD10, SUGT1P2, RPL5P12, RP3-399J4.2, RP1-27O5.3, CDH15, RP11-567M21.3, RUNX3, MYO18B, SPATA22, CCR6, RANP4, TNNI3K,
ZIC1, RP11-277P12.6, PXDNL, CIROZ, REEP1, ZDHHC22, FMNL1, DBNDD1, C19orf67, SLC2A4, P2RX7, SCN11A, TPM3P9, AXDND1, FBXO47, RPL6P25, ZNF578, SSUH2, CTB-159G17.4, NANOS3, FBXO45, RPSAP29, RP11-149F8.3, ZNF345, ABC7-42418200C9.1,
USH1C, RAD51AP2, AL928654.7, CHRNE, RPSAP18, CYLC2, RP11-349N19.2, RPS24P13, ADH6, CFAP410, IL12B, DNAL1, PCDHB5, CCNB1IP1, BEST2, ARSG, RLN2, IWS1, APOBEC3G, SVOP, DNAI1, SPEF2, FH, RP11-257K9.8, DUX4L19,
NPAP1P3, LRRC37A9P, RP11-680E19.1, DNAAF19, TPM4P1, UGT2B11, CH17-5A7.1, RPGRIP1, SLC25A48, RPS6KL1, DNAH3, SLC6A20, ARHGAP42P5, HORMAD1, TP73, MYOG, APELA, VIL1, PCDHB18P, ZNF490, SLC22A3, DDX50, H2AC1, IL40, RYR1,
KLRK1, RNASEH2B, RP11-497H16.7, FADS6, TFB1M, AC115617.2, RP11-941H19.1, TMEM39A, ASB15, RP11-43P5.1, RP5-890O15.3, ATP13A5, PRR16, SEPTIN12, C1QBP, ACSM6, EGLN3, SUN3, RYR3, AC073055.2, AL592183.1, HYAL4, GALNT4, RPL23AP24, SKOR1,
LINC00933, ZNF354C, RP11-290L7.5, TRIM16, BCAT2, ANAPC15, CDH10, GPR85, SRGAP1, BUB1, TMEM256, ANKRD23, FGF23, LYPD4, ADRB1, FHIT, DIS3L, PRRG3, TUBA5P, C10orf95, NOX4, LMOD3, NEURL1, ANGPT4, ONECUT3,
CKLF-CMTM1, RPL12P16, MTND1P32, HMGN1P14, RP1-34L19.1, CHST5, CPEB1, PRAME, SENP2, RPSAP53, TBC1D3P2, RP11-290O12.1, CFAP210, LUZP4, USP28, RBFOX3, POU5F1, VENTX, B4GAT1, YWHAQP5, CELF4, UCKL1, TEX11, FLRT1, SYCP2,
KCNMB1, SYNPO2L, CCDC28A-AS1, DLX6, C22orf46P, RP11-2J18.1, CPAP, LIPH, LRRC34, TAFA3, ZNF555, RPL31P2, RP11-492D6.3, AC104389.2, CLN8, NCR1, RP11-29O13.1, AC006335.11, GALK2, GRIN2A, RADIL, PABIR3, MCTS2, UBTFL11, C3orf70,
ZYG11A, G6PC1, RP11-113I24.1, SALL4, MOGAT3, ZNF429, RP11-762H8.2, SH2D1B, COL9A1, GP2, CNKSR2, LPAR4, SMG8, CDH19, PNPLA5, VAV1, TUBGCP5, EYA1, RPS6P21, TSLIG1, TMEM109, UBXN2A, RP5-828K20.1, TCAM1P, RPL23AP15
